microRNA: mmu-miR-206
Species: Homo sapiens
Database: miRecords validated targets

Validated targets (1):
- NOTCH3 (notch receptor 3): PMID 19723635
